Organism: Homo sapiens
Source: miEAA, miRTarBase mature

microRNAs (1):
hsa-miR-92a-3p

microRNA set: TTC32
